nemaline myopathy 2
Rattus norvegicus, Rat Genome Database disease ontology annotations

A nemaline myopathy that has material basis in homozygous or compound heterozygous mutation in the NEB gene on chromosome 2q23.

Identifier: DOID:0110928
Synonyms: congenital myopathy 2; NEM2; nemaline myopathy 2, autosomal recessive; nemaline myopathy caused by mutation in the nebulin gene; nemaline myopathy, NEB-related; nemaline myopathy type 2
Parent terms: is a autosomal recessive disease; is a nemaline myopathy
Evidence codes: ISO sequence orthology; ISS sequence or structural similarity

Genes annotated directly (4):
- Rif1 (replication timing regulatory factor 1): ISO from ClinVar PMID:28492532
- Acta1 (actin, alpha 1, skeletal muscle): ISO from ClinVar PMID:12921789
- Casr (calcium-sensing receptor): ISO from ClinVar PMID:25741868
- Neb (nebulin): ISO from CTD; ISO from OMIM; ISO from ClinVar PMID:10051637; 2 more
